hsa-miR-371-5p
Homo sapiens, Harmonizome dataset TargetScan Predicted Conserved microRNA Targets

Link: http://www.targetscan.org/cgi-bin/targetscan/vert_70/targetscan.cgi?mirg=hsa-miR-371-5p
Set type: microRNA
Association: target gene-microRNA associations predicted using conserved miRNA seed sequences
Measurement: association by computational motif search

Genes (350):
PCDH8, ILF3, PIP4K2B, KHDC4, BTG3, RNF141, NRF1, DCAF12, VPS35, HSPA2, CERK, CCNY, SVBP, SOX2, TENT5C, OCLN, MACROD2, BECN1, SRSF3, CELF1, NEXMIF, EPS15, ITGB8, TSPAN31, PLPBP,
ETV1, CITED2, RCAN2, MSL2, RPS6KA2, DCP1A, FOXK1, CDC42SE1, SMIM21, RER1, CELF2, SIAH2, ZNRF1, COA3, OSER1, SRRM1, KDM6A, EPM2AIP1, REXO1, OTP, SPRYD7, ZC3H12D, MAPRE1, RBM11, LEF1,
ZNF516, CAMK2G, ACVR1B, FAM107B, ATP1A2, ATG14, SCRN1, C11orf58, SRPK2, UBFD1, MIOS, ELP1, ICE2, PKP4, SOCS5, KIDINS220, UTY, SMC6, PRP4K, SLC60A1, UBE2J1, HACD3, FLI1, SPTBN1, LMTK1,
MYCN, TEAD1, MYCBP2, LRRC20, ZKSCAN8, SLAMF8, SKP1, CNOT2, ANKS1B, POTEM, R3HDM2, CRYAA, NEUROD1, MAP3K1, FGFRL1, SLC35F2, SRF, MEIS1, BAHD1, OTUD7B, KDM1A, NETO1, RPAP1, KSR2, MSRB3,
GCA, COL1A1, SAE1, CCDC117, CBX4, BTF3L4, PIK3C2B, XXYLT1, DLX1, EPN1, CYBRD1, MSL3, BCORL1, AP1G1, CBX5, ASB7, MN1, SRSF12, GPD2, RTN3, KREMEN1, BCLAF1, USP2, TRAPPC10, USP6,
RABEP1, CDC25A, SNRPD3, ABRAXAS1, DLGAP2, SFR1, COMMD2, YPEL2, LTN1, NAPEPLD, BUB3, TKT, GLG1, MGAT4A, SIPA1L2, TENM4, KIF5C, HDAC1, HNRNPUL2, RNF44, TRIM33, KRR1, SHROOM3, CSK, PPM1A,
BPNT2, ZFP36L2, MALT1, LRRN4CL, RBPMS, SET, STEAP4, ORC5, EFNB3, BLOC1S5, ATG13, CALHM5, PCLAF, ASAP2, PKNOX2, RASSF5, SNX13, UGT1A3, COX15, BFAR, SMAD7, UGT1A5, UGT1A6, ARHGEF7, UGT1A7,
SLC23A2, UGT1A4, UGT1A8, UGT1A1, DLG4, CLSPN, UGT1A9, STXBP5L, UGT1A10, PRUNE1, YAF2, ARAP2, EVI2A, ERBB4, ATP10D, RIMKLB, DNAAF10, IKZF4, EEF1A1, PAPSS2, PPTC7, RASAL2, NUAK1, SURF4, DCLK1,
XPO1, HNRNPA3, NFIX, KRIT1, ZC3H6, PSMA8, USP33, CASZ1, SSX2IP, RBBP4, ATP6V1A, TSEN15, YIPF6, RAP2C, CUL3, NAV1, TXNDC5, HELZ, HNRNPA2B1, KMT2C, KCNJ12, TLCD5, SLC41A1, SLC7A1, NEDD4,
SCN2A, C1orf52, ZNF664, PDAP1, STRIP2, AXIN2, ZC3H12B, MTR, HMGN2, TSHZ2, ARID5B, RFWD3, ELAVL2, PDE4DIP, BCL9, MRTFB, LIN52, CUX1, C3orf80, SSR1, ACSL3, KIF3B, SIKE1, CDK14, TMEM33,
SH3BP5L, SLC31A1, NECAB1, FURIN, PURB, GABPA, DGKG, KIAA0232, RAB11A, CYLD, HRH4, UBR2, DNAL1, KMT2D, TRPS1, PHLPP2, TFAP2B, C2orf69, SH3BGRL2, SMIM15, MME, MIER1, MAPK1IP1L, CALCRL, RAD23B,
CDC42SE2, TRERF1, GSE1, ENDOD1, SAMD12, NAA50, CSRNP3, SRSF6, RIMS1, ZNF469, PAIP2B, SCN1A, ZKSCAN1, SLC30A4, SYT4, SPAG9, SYT11, PCDH17, TRA2B, VHL, NUDT4, ZNF652, NDFIP1, SLC24A2, PEG10,
TMEM106B, CACNG4, XPO4, TSPYL4, KPNA4, SFMBT2, RUNDC1, ZFHX3, FAM222B, CNOT6L, MMP16, CAPRIN1, PRRG4, ABHD2, BET1, CNOT6, EEF2K, ZBTB34, SCAMP1, ARHGAP29, KIF3A, SMAD4, HOOK3, CPEB4, RLIM,
PDE10A, PRRC2B, MCTS1, GPR180, XIAP, PIK3C2A, FBXL20, CADM2, SMC1A, DCP2, ATP2B2, IL17RA, LPP, ZBTB41, C1GALT1, CALU, MAP9, CACNA1E, ANTXR2, PXMP4, CPLX2, ILDR2, STXBP4, CDC73, SLF2
